renal tubular acidosis
Xenopus tropicalis, Alliance of Genome Resources disease annotations

A renal tubular transport disease characterized by the accumulation of metabolically produced acids with elevated plasma chloride, hyperchloremic metabolic acidosis.

Identifier: DOID:14219
Parent terms: is a renal tubular transport disease; is a Acidoses
Child terms with annotated genes: proximal renal tubular acidosis (1); autosomal recessive osteopetrosis 3 (1); Distal Renal Tubular Acidosis (1)
Evidence codes: IEA electronic annotation

Associated genes (19):
- atp6v0a1 (ATPase, H+ transporting, lysosomal V0 subunit a1): implicated via orthology, IEA based on VPH1 (Sce)
- atp6v0a2 (ATPase H+ transporting V0 subunit a2): implicated via orthology, IEA based on VPH1 (Sce)
- atp6v0a4 (ATPase H+ transporting V0 subunit a4): implicated via orthology, IEA based on ATP6V0A4 (Hsa); IEA based on Atp6v0a4 (Mmu), VPH1 (Sce)
- atp6v1b1 (ATPase H+ transporting V1 subunit B1): implicated via orthology, IEA based on VMA2 (Sce); IEA based on ATP6V1B1 (Hsa)
- atp6v1b2 (ATPase, H+ transporting, lysosomal 56/58kDa, V1 subunit B2): implicated via orthology, IEA based on VMA2 (Sce)
- ctsb (cathepsin B): marker via orthology, IEA based on Ctsb (Rno)
- cyp11b1 (cytochrome P450 family 11 subfamily B member 1): marker via orthology, IEA based on Cyp11b2 (Rno)
- rhcg (Rh family C glycoprotein): implicated via orthology, IEA based on MEP2 (Sce)
- slc4a1 (solute carrier family 4 member 1 (Diego blood group)): implicated via orthology, IEA based on BOR1 (Sce), SLC4A1 (Hsa), Slc4a1 (Mmu) | marker via orthology, IEA based on Slc4a1 (Rno)
- slc4a10 (solute carrier family 4, sodium bicarbonate transporter, member 10): implicated via orthology, IEA based on BOR1 (Sce)
- slc4a11 (solute carrier family 4 member 11): implicated via orthology, IEA based on BOR1 (Sce)
- slc4a2 (solute carrier family 4 (anion exchanger), member 2): implicated via orthology, IEA based on BOR1 (Sce)
- slc4a3 (solute carrier family 4 (anion exchanger), member 3): implicated via orthology, IEA based on BOR1 (Sce)
- slc4a4 (solute carrier family 4 member 4): implicated via orthology, IEA based on SLC4A4 (Hsa); IEA based on BOR1 (Sce), Slc4a4 (Mmu)
- slc4a5 (solute carrier family 4 member 5): implicated via orthology, IEA based on BOR1 (Sce)
- slc4a7 (solute carrier family 4, sodium bicarbonate cotransporter, member 7): implicated via orthology, IEA based on BOR1 (Sce)
- slc4a8 (solute carrier family 4, sodium bicarbonate cotransporter, member 8): implicated via orthology, IEA based on BOR1 (Sce)
- slc4a9 (solute carrier family 4 member 9): implicated via orthology, IEA based on BOR1 (Sce)
- tcirg1 (T cell immune regulator 1, ATPase H+ transporting V0 subunit a3): implicated via orthology, IEA based on VPH1 (Sce)

Further genes annotated to more specific terms (1):
- ca2 (carbonic anhydrase 2)
